GO term: 5'-3' DNA exonuclease activity
Species: Drosophila melanogaster
Database: Gene Ontology annotations
Description: Catalysis of the sequential cleavage of mononucleotides from a free 5' terminus of a DNA molecule.
Identifier: GO:0035312
Synonyms: 5'-3' exodeoxyribonuclease activity
Parent terms: is a 5'-3' exonuclease activity; is a DNA exonuclease activity, producing 5'-phosphomonoesters
Child terms with annotated genes: single-stranded DNA 5'-3' DNA exonuclease activity (1); double-stranded DNA 5'-3' DNA exonuclease activity (1)
Aspect: molecular function
Evidence codes: IBA biological aspect of ancestor; IDA direct assay; IEA electronic annotation; ISS sequence or structural similarity

Genes annotated directly (5):
- CG43345 (uncharacterized protein): enables, ISS
- Gen (XPG-like endonuclease): enables, IDA PMID:15576351
- Pld3 (Phospholipase D family member 3): enables, ISS
- Snm1 (Snm1): enables, IBA
- tos (tosca): enables, IEA; IBA
